# TCF3_CHEA

Organism: Homo sapiens
Source: Enrichr library ENCODE and ChEA Consensus TFs from ChIP-X
Set type: target genes near binding peaks of a transcription factor in ChIP experiments

Genes (1006):
ABCC4, ABCD4, ABHD11, ABHD17B, ACCSL, ACKR4, ACOT1, ACP5, ACP6, ACTC1, ACTN1, ACTN4, ACVR2A, ADAM19, ADAM23, ADAM5, ADAMTS6, ADAP1, ADGRB2, ADIPOR2, ADNP, ADPGK, ADRA2A, AEBP1, AGER,
AGO1, AHCY, AHDC1, AJM1, AKAP1, AKAP19, ALG13, ALPL, AMACR, AMOTL2, AMT, ANK3, ANKLE2, ANKRD1, ANKRD10, ANKRD44, ANKRD6, ANP32A, AP3B2, AP3S1, APOA2, APOBEC1, APRT, AQP11, ARCN1,
ARFGEF3, ARHGAP17, ARHGAP24, ARHGAP28, ARHGAP33, ARHGAP8, ARID5B, ARIH2, ARK2N, ARL2, ARMC10, ARMCX1, ARNT, ARRDC5, ASB1, ASNS, ASTN1, ASXL1, ATXN1, ATXN2, AURKA, AXIN2, B3GNT7, B4GALT1, B4GALT6,
BACH1, BAHCC1, BAIAP2L1, BARD1, BASP1, BAZ2B, BCAR3, BCAT1, BCL2L11, BHLHE40, BMERB1, BMF, BMI1, BMP8A, BRINP2, BRWD1, BTLA, BTN2A2, C12orf57, C17orf67, C18orf32, C1orf116, C22orf15, C3orf70, C9orf152,
C9orf50, CACHD1, CACNA2D1, CADM3, CAMK2B, CAPNS1, CAPZB, CASK, CASP3, CASQ2, CBL, CBLN1, CBX1, CBX5, CBX7, CCDC158, CCDC187, CCDC38, CCN2, CCND3, CCNJL, CD200R1, CD2AP, CD38, CD4,
CD47, CDC14B, CDC42EP3, CDC42EP4, CDC42SE1, CDH1, CDH13, CDK11B, CDK12, CDK19, CDKN1C, CDX1, CDX2, CDX4, CDYL, CEBPA, CENPM, CEP112, CEPT1, CFAP206, CGA, CHCHD10, CHD2, CHD3, CHD7,
CHST15, CIC, CIDEA, CLDN3, CLDN4, CMAS, CNN3, CNOT11, COMMD3, COMP, COQ2, CORO6, CPED1, CPSF4L, CRIPTO, CRYGD, CRYZL1, CSNK1A1, CSPP1, CSRNP1, CSRNP3, CSRP1, CST3, CTDSP2, CTIF,
CUEDC2, CWF19L2, CXXC5, CYB5R4, CYSLTR1, DAB2IP, DACT1, DAG1, DBF4, DCC, DCUN1D3, DDAH1, DDC, DDIT4, DECR2, DEDD, DEFB1, DENND2B, DENND2C, DGKE, DHX32, DIDO1, DIP2B, DKK1, DLC1,
DLGAP2, DLGAP3, DLL1, DLL4, DMKN, DMTN, DMXL1, DNAAF3, DNAJB6, DNMT3A, DNMT3B, DPF3, DPM1, DPPA2, DPPA3, DPPA5, DRAM2, DST, DUSP1, DUSP12, DUSP6, DYRK3, E2F1, E2F6, EBF3,
EED, EEF2K, EEIG1, EHMT1, EIF1, EIF4A2, ELAVL2, ELK4, ELMO1, ELOVL6, ELOVL7, EMB, EML4, ENO1, ENOPH1, ENPP3, EOMES, EPB41L1, EPB41L3, EPC1, EPC2, EPHA1, EPHB4, EPHX2, EPN2,
EPOP, ERAS, ERMP1, ESRP1, ETV1, ETV4, ETV5, EVX1, EXT1, EZH1, FAM135B, FAM53B, FBLIM1, FBXL13, FBXL14, FBXL5, FBXO15, FBXO27, FEM1B, FGF4, FGF5, FGFR1, FGFR2, FHIT, FIP1L1,
FKBP4, FLRT3, FN1, FNBP1, FOXA2, FOXB1, FOXD1, FOXD4, FOXE1, FOXO6, FOXP1, FRMD4B, FRZB, FSCN1, FTL, FUBP3, FUNDC1, FUT8, FUT9, FYRD1, FZD10, FZD2, FZD5, FZD7, FZD8,
G6PC2, GABPB2, GABRP, GAD2, GADD45G, GALNT1, GAS1, GBX2, GCLM, GCNT2, GDF3, GEMIN7, GID8, GIGYF2, GIP, GJA1, GJB3, GJB4, GJC1, GLRX2, GLUD1, GNA14, GNAT1, GNG2, GPA33,
GPATCH1, GPC4, GPC6, GPD2, GPN1, GPR150, GPRC5A, GPX4, GRAMD2B, GRAP2, GRHL2, GRM4, GRM6, GRSF1, GSC, GSX2, GTF2B, GTF2IRD2, H1-1, H1-5, H2AC11, H2AX, H2BC15, H2BC17, H2BC6,
H3C1, H3C11, H4C1, H4C11, H4C12, H4C4, HAS3, HBEGF, HCK, HEG1, HEXB, HINFP, HIRIP3, HIVEP2, HLF, HMGB3, HMGCR, HMGXB3, HMGXB4, HNRNPD, HNRNPDL, HOXB1, HOXB13, HOXB6, HOXB7,
HOXC12, HOXD12, HOXD13, HOXD9, HS6ST1, HS6ST2, HSD17B11, HSP90AA1, HSPB1, HSPB8, HYAL1, HYAL3, ID1, ID3, IFFO2, IFITM1, IFITM2, IGF2BP2, IL17RD, IL6ST, INA, INO80, INSM1, INVS, IREB2,
IRF2BPL, IRX2, ITGA9, ITGB3, ITGB5, ITPK1, JAG1, JAM2, JAM3, JARID2, JOSD1, KAT7, KBTBD8, KCMF1, KCNMB2, KCTD3, KCTD6, KDM2B, KDM3A, KDM3B, KDM4C, KHDRBS1, KIF11, KIF18A, KIF21A,
KIF3A, KIFC3, KIRREL2, KIT, KITLG, KLF2, KLF8, KLF9, KLHL21, KLHL5, KNCN, KRCC1, L1TD1, LACTB2, LAMA5, LAP3, LARP7, LATS2, LBX1, LCOR, LDAF1, LDHAL6B, LDHB, LDLRAD3, LEF1,
LEFTY1, LEFTY2, LEKR1, LETMD1, LHFPL2, LHFPL5, LHX4, LIMA1, LLGL1, LMBRD2, LMO3, LMO4, LMX1B, LNX2, LOC100652824, LONRF2, LPAR4, LPAR6, LPP, LRPAP1, LRR1, LRRC2, LRRC45, LRRC75B, LRRN2,
LRRTM3, LURAP1L, LUZP1, LYRM1, LYSMD3, M1AP, MACO1, MACROH2A1, MAD1L1, MAFA, MAFB, MAGI1, MAK16, MAML1, MAP10, MAP4K4, MAP7D1, MAPK4, MAPKAP1, MARCKS, MAX, MB21D2, MBTPS2, MCC, MCF2,
MCF2L, MCL1, MCTP2, MEGF9, MESP1, METTL15, MFSD12, MGAT3, MKRN1, MLH3, MLLT6, MMP11, MOAP1, MOBP, MOG, MREG, MRM2, MRPL36, MS4A10, MSH2, MSH6, MTMR12, MTSS1, MUC1, MXI1,
MYBL2, MYC, MYCN, MZF1, N4BP2, NAA80, NACC2, NANOG, NANOS3, NAV1, NCAM1, NCAPG2, NCOA5, NDUFS6, NECTIN2, NES, NEUROG1, NFATC3, NFIB, NFKBIA, NHSL1, NHSL3, NIN, NKAIN3, NKAIN4,
NKX1-2, NKX2-2, NKX6-1, NKX6-2, NME4, NODAL, NOL9, NOTCH4, NPR3, NR0B1, NR2E1, NR2F2, NR6A1, NRF1, NRIP1, NRSN1, NRXN2, NSD3, NSMAF, NT5DC3, NT5E, NTN1, NUAK1, NUCKS1, NUDT1,
NUFIP2, NXPH3, OAS2, OGA, OGT, OLFML2A, OLIG2, ONECUT1, OSTF1, OTUD7A, OTX2, P4HA3, PAFAH1B3, PALM2AKAP2, PARP1, PATZ1, PAX6, PCCB, PCDH8, PCDHGC3, PCDHGC4, PCDHGC5, PCNX2, PCOLCE2, PDCD7,
PDCL2, PDE1A, PDE7A, PDE8A, PDE8B, PDGFA, PDGFC, PDHB, PDK1, PDLIM1, PDPN, PDSS1, PEF1, PEG10, PGAP6, PGGHG, PHACTR1, PHC1, PHF12, PHF13, PHPT1, PHTF2, PIM1, PIP5K1A, PIPOX,
PITX2, PKD2, PKIA, PKM, PKMYT1, PKN2, PLA2G1B, PLBD1, PLCG2, PLEKHA1, PLEKHG3, PLIN2, PLIN3, PLPP3, PODXL, POLR1D, POP5, PORCN, POU2F3, POU5F1, PPP1R9A, PPP2R5E, PRCC, PRDM14, PRDM6,
PRIMPOL, PRKAB2, PRKACB, PRKAR2A, PRKCI, PRMT8, PRR11, PRRC2B, PRRG4, PRTG, PTBP2, PTCH1, PTGFRN, PTGS1, PTK7, PTMA, PTPN2, PTPN6, PTPRT, PURA, RAB38, RABGAP1L, RADIL, RAF1, RAI14,
RALGPS2, RAP1B, RAPGEF5, RARG, RASSF3, RAX, RBBP5, RBBP7, RBFOX2, RBM14, RBPJ, RCC1L, RCC2, RCN1, RDX, REEP3, RELL1, RERG, REST, RFC5, RFFL, RFX4, RGMB, RGS12, RHD,
RHEB, RHOA, RHOBTB2, RHOF, RHOU, RHPN2, RIC8B, RIF1, RIGI, RLIM, RMND5B, RNF182, RNF220, ROR1, RPAP1, RPE, RPF2, RPIA, RPL21, RPS19, RPS23, RPS26, RPS29, RPS8, RPTOR,
RRAGD, RTN4, RTP4, RUSC2, RXRG, RYBP, S1PR2, SALL3, SALL4, SAMTOR, SASH1, SATB1, SBK1, SCFD2, SCGB3A1, SCHIP1, SCN1A, SEC16A, SEL1L3, SELENOV, SEMA4B, SEPSECS, SERPINH1, SET, SFRP1,
SFXN1, SGK1, SGMS1, SH2B1, SH3KBP1, SHE, SHF, SHISA3, SHLD2, SHROOM3, SIGLEC8, SINHCAF, SIRPA, SKA2, SKIL, SLC15A1, SLC15A4, SLC17A9, SLC19A3, SLC1A3, SLC1A5, SLC22A23, SLC23A2, SLC25A13, SLC25A28,
SLC25A36, SLC25A40, SLC25A53, SLC29A1, SLC35B4, SLC35F2, SLC37A1, SLC38A4, SLC39A14, SLC3A2, SLC41A2, SLC43A1, SLC5A1, SLC5A11, SLC5A6, SLC67A1, SLC6A15, SLC6A7, SLC7A3, SLC7A7, SLC9A2, SLC9A8, SLC9A9, SLCO2A1, SLCO5A1,
SLPI, SMAD7, SMARCA2, SMARCD1, SMC6, SMCR8, SMS, SMYD2, SNAI1, SNAPC3, SNRPN, SNURF, SNX10, SNX13, SNX16, SNX24, SOAT1, SOCS2, SOCS3, SOX11, SOX12, SOX2, SOX30, SP3, SP8,
SP9, SPAG9, SPATS1, SPIC, SPIN1, SPIRE1, SPIRE2, SPP1, SPPL3, SPRED1, SPRED2, SPRY1, SPRY2, SPTBN1, SPTLC2, SRC, SRCIN1, SRGAP3, SRRM1, SSBP3, STAT4, STK35, STK38L, STK40, STMN1,
STMN2, STYXL2, SULF2, SUMO3, SUSD6, SYNCRIP, SYPL2, TAF1, TAF8, TAS1R1, TBC1D13, TBC1D15, TBC1D25, TBC1D9, TBL1X, TBL1XR1, TBX3, TCAP, TCEA3, TCEAL8, TCEANC2, TCF15, TCF3, TCF4, TCIM,
TDH, TDRD3, TEC, TEFM, TEX264, TEX36, TFAP2C, TFCP2L1, TFDP1, TFE3, TGFBR3, TGIF2, TGM3, THAP2, THBS2, THOC1, TICAM2, TICRR, TIGD2, TIGD4, TIMD4, TLE1, TLE3, TLNRD1, TM9SF3,
TMBIM1, TMEFF1, TMEM125, TMEM140, TMEM145, TMEM51, TMEM59, TMEM63A, TMOD3, TNFRSF19, TNFRSF1B, TNIP1, TNK2, TOMM40L, TOP3A, TP53, TP53BP1, TPD52, TRH, TRIB2, TRIM25, TRIM28, TRIM36, TRIM62, TRIM71,
TRIM8, TRPM1, TSLIG3A, TSPAN9, TTC39B, TTC7A, TTC9B, TWSG1, TXLNG, TYRO3, UACA, UBALD2, UBE2K, UBE2V2, UBL3, UBR5, UBR7, UCK2, UFM1, UHRF1, UHRF2, UNC13D, UNC5B, UNCX, UPP1,
UQCR10, URM1, USP28, USP3, USP48, UTF1, UTP18, UTRN, VANGL1, VAV3, VEGFC, VIM, VPS11, VPS54, VRTN, WASF3, WDR11, WDR47, WDR82, WEE1, WNT3, WNT8A, WRAP53, WSB2, WWTR1,
XKR4, XKR9, XRN2, YPEL2, YWHAG, YWHAZ, YY1, ZBED3, ZBTB1, ZBTB16, ZBTB17, ZBTB45, ZBTB8A, ZC3H11A, ZCRB1, ZFAND4, ZFC3H1, ZFP36L1, ZFP57, ZFR, ZIC2, ZIC5, ZMAT5, ZMYND8, ZNF12,
ZNF219, ZNF428, ZNF496, ZNF593, ZNF704, ZNF710
